# Glucose Transporter Defect (SGLT2)

Organism: Homo sapiens
Source: SMPDB, Enrichment Map gene sets

Genes (31):
ATP1A1, ATP1A2, ATP1A3, ATP1A4, ATP1B1, ATP1B2, ATP1B3, ATP1B4, CLCNKA, FXYD2, NR3C2, SCNN1A, SCNN1B, SCNN1D, SCNN1G, SLC12A1, SLC12A3, SLC12A6, SLC14A2, SLC1A1, SLC22A2, SLC22A6, SLC38A4, SLC3A1, SLC3A2,
SLC6A20, SLC7A5, SLC7A6, SLC7A7, SLC7A8, SLC7A9

Identifier: SMP0000184
